# acrosomal vesicle exocytosis

Organism: Homo sapiens
Source: Gene Ontology annotations
Aspect: biological process
Evidence codes: IBA biological aspect of ancestor; IDA direct assay; IEA electronic annotation; IMP mutant phenotype

The calcium ion regulated exocytosis which results in fusion of the acrosomal vesicle with the plasma membrane of the sperm as part of the acrosome reaction.

Genes annotated directly (6):
- SYT6 (synaptotagmin 6): involved in, IMP PMID:11437455
- UNC13B (unc-13 homolog B): involved in, IDA PMID:22248876
- RIMS1 (regulating synaptic membrane exocytosis 1): involved in, IDA PMID:22248876
- EQTN (equatorin): involved in, IEA; IBA
- ZP4 (zona pellucida glycoprotein 4): involved in, IMP PMID:19004505
- RAB3A (RAB3A, member RAS oncogene family): involved in, IDA PMID:22248876; IBA

Identifier: GO:0060478
Synonyms: acrosome exocytosis
Parent terms: is a calcium-ion regulated exocytosis; part of acrosome reaction
